Organism: Homo sapiens
Source: miEAA, miRTarBase mature

microRNAs (28):
hsa-miR-6792-3p hsa-miR-6789-5p hsa-miR-18a-5p hsa-miR-1252-5p hsa-miR-615-5p hsa-miR-128-1-5p hsa-miR-6890-5p hsa-miR-484 hsa-miR-744-5p hsa-miR-4688 hsa-miR-3157-5p hsa-miR-646 hsa-miR-6770-5p hsa-miR-6085 hsa-miR-7-5p hsa-miR-1207-3p hsa-miR-5695 hsa-miR-651-3p hsa-miR-6743-5p hsa-miR-4691-5p hsa-miR-6877-5p hsa-miR-128-2-5p hsa-miR-6813-5p hsa-miR-769-5p hsa-miR-4691-3p
hsa-miR-7704 hsa-miR-4746-5p hsa-miR-320a-3p

microRNA set: UBQLN4
